Organism: Drosophila melanogaster
Source: Gene Ontology annotations
Aspect: molecular function
Evidence codes: IBA biological aspect of ancestor; IEA electronic annotation; ISS sequence or structural similarity

Genes annotated directly (1):
- Oda: enables, IEA; IBA; ISS PMID:9488472

GO term: ornithine decarboxylase inhibitor activity
Binds to and stops, prevents or reduces the activity of ornithine decarboxylase.
Identifier: GO:0008073
Parent terms: is a enzyme inhibitor activity; is a ornithine decarboxylase regulator activity
